GOBP_POSITIVE_REGULATION_OF_MACROPHAGE_CYTOKINE_PRODUCTION
Homo sapiens, MSigDB 2026.2.Hs, GO biological process

positive regulation of macrophage cytokine production

Exact source: GO:0060907

Members (9):
- CD74 (CD74 molecule)
- HLA-G (major histocompatibility complex, class I, G)
- LAPTM5 (lysosomal protein transmembrane 5)
- LILRB1 (leukocyte immunoglobulin like receptor B1)
- PLCG2 (phospholipase C gamma 2)
- RTN4 (reticulon 4)
- SEMA7A (semaphorin 7A (JohnMiltonHagen blood group))
- SIRT1 (sirtuin 1)
- WNT5A (Wnt family member 5A)
